Organism: Homo sapiens
Source: Rat Genome Database disease ontology annotations
Evidence codes: IAGP association of genotype and phenotype

Genes annotated directly (1):
- TRAPPC10 (trafficking protein particle complex subunit 10): IAGP from ClinVar; IAGP from OMIM; IAGP from ClinVar PMID:25741868

Disease: NEURODEVELOPMENTAL DISORDER WITH MICROCEPHALY, SHORT STATURE, AND SPEECH DELAY
This disease is an autosomal recessive disorder characterized by global developmental delay with severely impaired intellectual development.
Identifier: DOID:9008994
Synonyms: NEDMISS
Parent terms: is a Neurodevelopmental Disorders
